Gustatory receptors (GUSTR)
Drosophila melanogaster, FlyBase gene groups

Identifier: FBgg0000079
Parent terms: subgroup of Ion channels of unclassified conductance (UIC); subgroup of Chemoreceptors (CHEMOR)

Members (60):
- Gr22d (Gustatory receptor 22d)
- Gr64d (Gustatory receptor 64d)
- Gr43a (Gustatory receptor 43a)
- Gr36a (Gustatory receptor 36a)
- Gr28a (Gustatory receptor 28a)
- Gr47a (Gustatory receptor 47a)
- Gr23a (Gustatory receptor 23a)
- Gr59e (Gustatory receptor 59e)
- Gr59b (Gustatory receptor 59b)
- Gr63a (Gustatory receptor 63a)
- Gr10b (Gustatory receptor 10b)
- Gr28b (Gustatory receptor 28b)
- Gr58c (Gustatory receptor 58c)
- Gr98b (Gustatory receptor 98b)
- Gr22f (Gustatory receptor 22f)
- Gr77a (Gustatory receptor 77a)
- Gr98c (Gustatory receptor 98c)
- Gr93a (Gustatory receptor 93a)
- Gr2a (Gustatory receptor 2a)
- Gr47b (Gustatory receptor 47b)
- Gr64e (Gustatory receptor 64e)
- Gr5a (Gustatory receptor 5a)
- Gr22a (Gustatory receptor 22a)
- Gr21a (Gustatory receptor 21a)
- Gr68a (Gustatory receptor 68a)
- Gr36b (Gustatory receptor 36b)
- Gr92a (Gustatory receptor 92a)
- Gr64f (Gustatory receptor 64f)
- Gr39a (Gustatory receptor 39a)
- Gr39b (Gustatory receptor 39b)
- Gr9a (Gustatory receptor 9a)
- Gr93b (Gustatory receptor 93b)
- Gr66a (Gustatory receptor 66a)
- Gr89a (Gustatory receptor 89a)
- Gr10a (Gustatory receptor 10a)
- Gr58a (Gustatory receptor 58a)
- Gr64a (Gustatory receptor 64a)
- Gr59d (Gustatory receptor 59d)
- Gr36c (Gustatory receptor 36c)
- Gr22e (Gustatory receptor 22e)
- Gr64b (Gustatory receptor 64b)
- Gr98d (Gustatory receptor 98d)
- Gr93c (Gustatory receptor 93c)
- Gr64c (Gustatory receptor 64c)
- Gr59f (Gustatory receptor 59f)
- Gr98a (Gustatory receptor 98a)
- Gr97a (Gustatory receptor 97a)
- Gr8a (Gustatory receptor 8a)
- Gr94a (Gustatory receptor 94a)
- Gr22c (Gustatory receptor 22c)
- Gr57a (Gustatory receptor 57a)
- Gr58b (Gustatory receptor 58b)
- Gr33a (Gustatory receptor 33a)
- Gr61a (Gustatory receptor 61a)
- Gr22b (Gustatory receptor 22b)
- Gr85a (Gustatory receptor 85a)
- Gr59c (Gustatory receptor 59c)
- Gr93d (Gustatory receptor 93d)
- Gr32a (Gustatory receptor 32a)
- Gr59a (Gustatory receptor 59a)
